# M12.8 B cells

Organism: Homo sapiens
Source: BloodGen3 blood transcription modules
Method: co-expression across 16 blood transcriptome conditions

Genes (26):
HLA-DOB EBF1 FCER2 BLK BANK1 OSBPL10 FCRL2 CCR6 NIBAN3 HLA-DOA E2F5 MS4A1 TSPAN13 CD79A CD72 AFF3 CD19 FCRLA CD79B CXCR5 LOC90925 GNG7 TCL1A VPREB3 COBLL1
HS.91389

Module aggregate: A1
